Organism: Homo sapiens
Source: ChEA3 tissue library, lung
Content: genes co-expressed with the factor in samples of this tissue

Co-expressed genes (300):
ACTL6B, CRMP1, DLL3, FAM222A, RIMBP2, SEPTIN3, CDK5R2, NKAIN1, KCNH2, PPM1E, KIF1A, RCOR2, CHRNB2, CBFA2T2, KCNC1, LZTS1, BRSK2, XKR7, CCDC92B, CELF3, NCAM1, DPYSL5, TMEM179, HPCA, STMN3,
BTBD17, CCDC177, SLIT1, MAPK8IP1, HOXC4, SCRT1, MARCKSL1, CNIH2, SYP, FOXN4, ATP2B3, PDZD4, BRSK1, RIMS3, ATP1A3, SRL, RAB39A, SEMA6C, SH3GL2, CACNA1B, STMN1, LRRC14B, HCN3, DLGAP3, TMEM198,
TMEM151B, RHBDL3, UBE2QL1, FNDC5, MAPK8IP2, HMX2, OGDHL, IGSF21, RSPO4, INSM1, SHD, POU2AF2, B4GALNT4, GPC2, HMX3, CHRM4, TMEM121B, GDAP1L1, GRM2, KIF5A, RASD2, SHISA7, CELSR3, PSD2, PODXL2,
BEX1, MYT1, IL17RB, ESPN, MEX3A, IGFBPL1, VWA5B2, CDH22, POU2F3, GAL3ST3, NXPH4, KCNJ4, SYNDIG1, SCRT2, PCBP4, SYT7, HMGN2, SCAMP5, CRACD, SCGB1D2, SULT4A1, ASCL2, HEPACAM2, RP4-604G5.3, AZGP1P1,
BSN, GPR6, CAMKV, ANKRD13B, PRR36, ARHGAP33, EFNA3, GPRIN1, DSCAML1, ZDHHC22, GDI1, NHLH1, PEX5L, TCEAL5, SCG3, APBA2, INA, NKX2-2, RUNDC3A, DPYSL3, KLHDC8A, PLEKHG5, DUSP26, TFDP1, UNC13A,
TUBA1A, FOXO6, DNAJC6, NOL4, C2CD4C, OLIG1, DISP3, SKOR1, CTNNA2, NRXN2, HOXA10, SOWAHA, RBFOX1, ADAM22, RIMS4, SOX1, STXBP5L, DGKZ, NMNAT2, SLC8A2, CBLN1, LHFPL4, CDK5R1, NCAN, TRIM9,
SOBP, CAMK2N2, SYN1, TLX1, RP11-555K2.2, PCDH8, DRD2, TP73, HDAC2, NMU, WASF1, PIDD1, MYB, RGS8, PSD, AVIL, RASSF6, PIMREG, LINGO1, CRHR1, KCNH8, ADCY1, REC8, FBLL1, MAZ,
RBM38, TAS1R1, ELAVL4, DDX1, KDM1A, KCNH3, TLCD3B, NGB, PSIP1, ARHGEF19, SRRM3, CRHR2, MTCL3, SH2D6, CARMIL3, CPLX3, TMEFF1, NONO, PDX1, WNK2, HRH3, MNX1, NYAP1, BCL7A, SLC18A3,
SSBP3, MYCN, PCP4, ADGRL1, GSTM3P1, USP41P, ISL1, SNAP91, TMEM178B, CENPV, HOXD3, PROX1, ST8SIA3, BMX, NTN3, TCEAL2, SNAP25, ENO2, SCG2, UBE2SP2, RP11-834C11.12, TAGLN3, IGSF9, UNC79, TUBB2B,
HOXD10, KCNA2, KRTAP5-3, NBAS, MYBPC2, DEFA6, PPFIA4, CITED1, CUX2, AASDHPPT, CDKN1C, MAST2, USP28, SV2A, AC152010.1, MPP2, RTN3, COL11A2, ADGRB2, KCNH4, HS6ST3, SPINDOC, VENTXP5, GRP, NEFH,
LSM14B, MCM2, CHAT, KIF5C, TTBK1, BARX1, ACAP3, SBK1, KMT5C, RP1-302G2.5, PDZRN3, ASCL1, CPLX1, HOXD9, GJC3, POU3F2, CERS6, NEUROG3, KCNQ4, PLEKHG4B, RIPPLY2, LOC102724560, BMP7, NKX2-4, PAQR4,
ATF5, CKB, ZBTB12, KIF19, MT3, CLPSL2, CHRNA3, ZBTB18, CBX2, KCNB2, DLAT, EN2, CABP7, ELOVL2, ATP2B2, FBXO41, NASP, SELENOV, SPMAP2, CHRNA1, TNNI1, GRIK5, CCDC188, INHBE, ANO7

Transcription factor: HES6 (hes family bHLH transcription factor 6)
